Transcription factor: Etv6 (ets variant 6) (part 1 of 3)
Species: Mus musculus
Database: UniBind robust binding sites
Method: ChIP-seq peaks with a well-placed motif match, within 1000 bases of a transcription start site; from most of the collection's experiments

Genes with a site, most supported first (6651):
Tcea1, Rb1cc1, ENSMUSG00000090031, Pcmtd1, ENSMUSG00000097797, Rrs1, Vcpip1, Gm39590, Snhg6, Cops5, Cspp1, Ncoa2, Rpl7, Eloc, D030040B21Rik, Il17f, Tram2, Gm28287, Tmem14a, Lmbrd1, Prim2, 1700001G17Rik, Rab23, Zfp451, Imp4,
Vma22, Uggt1, Kansl3, Cox5b, Zap70, Unc50, Coa5, Lipt1, Mrpl30, Mitd1, Txndc9, Rpl31, Il18rap, AI597479, Tgfbrap1, Uxs1, Tpp2, Wdr75, Nemp2, Hibch, Ormdl1, Pms1, Gm28778, Osgepl1, Asnsd1,
Gm28551, Asdurf, Ankrd44, Sf3b1, Hspd1, Hspe1, Mob4, Maip1, Tyw5, Sgo2a, Bzw1, Ppil3, Nif3l1, Orc2, Gm15834, Ndufb3, Hycc2, Cflar, Sumo1, Nop58, Wdr12, Creb1, Mettl21a, Gm28982, Rpe,
Acadl, Bard1, Xrcc5, Rpl37a, Arpc2, Zfp142, Bcs1l, Rnf25, Stk36, Ankzf1, Atg9a, Glb1l, Stk16, Dnpep, Chpf, Tmem198, Stk11ip, ENSMUSG00000104497, Mrpl44, Cul3, Rhbdd1, Mff, ENSMUSG00000097564, Trip12, A630001G21Rik,
Mir8096, Cab39, Armc9, Nucleolin, ENSMUSG00000073627, Cops7b, Dis3l2, Eif4e2, Atg16l1, Hjurp, Ube2f, Asb1, Hdac4, Cops9, Dusp28, Capn10, Mterf4, Gm28535, Thap4, Atg4b, Dtymk, D2hgdh, Fam174a, Gin1, Ppip5k2,
Vps4b, Nifk, Clasp1, Tmem177, Insig2, Gm37174, Ddx18, Actr3, Zranb3, R3hdm1, Ubxn4, Dars1, Eif2d, Rassf5, Rab29, Nucks1, Elk4, Rbbp5, 6030442K20Rik, Mdm4, Gm29257, Ppp1r15b, Gm26616, Snrpe, Adipor1,
Rabif, Timm17a, Ddx59, 9230116N13Rik, Swt1, Trmt1l, Edem3, 2810414N06Rik, Tsen15, Arpc5, Rgl1, Smg7, Gm46246, Stx6, Acbd6, Tor1aip1, Tor1aip2, Mrps14, Cacybp, 4933417C20Rik, Cenpl, Dars2, Klhl20, Suco, Pigc,
Gm38304, Mettl13, Scyl3, Nme7, Blzf1, Tiprl, Mpc2, Dcaf6, Pou2f1, Gm26665, Uck2, ENSMUSG00000102909, Tmco1, Nuf2, Uhmk1, 4930500M09Rik, Gm6345, Cfap126, Mpz, Sdhc, Ndufs2, Dedd, Pfdn2, Nit1, Arhgap30,
Usf1, Cd48, ENSMUSG00000103083, Ncstn, Copa, Dcaf8, Pigm, Ifi209, Exo1, Cox20, ENSMUSG00000086350, Drc8, Tfb2m, Cnst, Acbd3, Gm38293, Nvl, Cnih4, Wdr26, Lbr, Srp9, Fbxo28, Disp1, Aida, Brox,
Taf1a, Rab3gap2, Iars2, Gm37785, Rrp15, ENSMUSG00000097784, Spata17, Gpatch2, Cenpf, Rps6kc1, Angel2, Tatdn3, Nsl1, ENSMUSG00000097416, ENSMUSG00000094131, Hhat, A130010J15Rik, Traf3ip3, Mthfd1l, Rmnd1, Dcph1, Mtrf1l, Lats1, Katna1, Shprh,
Ltv1, Adat2, Pex3, ENSMUSG00000019865, Vta1, Abracl, Reps1, Ccdc28a, ENSMUSG00000096977, Tnfaip3, Pex7, Mtfr2, ENSMUSG00000037535, Tbpl1, LOC139637970, Rps12, Gm23130, Echdc1, ENSMUSG00000110830, Rnf146, Gm30698, Trmt11, Hddc2, Tspyl1, Nt5dc1,
Slc60a2b, ENSMUSG00000097890, Rpf2, Gtf3c6, ENSMUSG00000065870, Snord3a, Amd1, Zbtb24, Pdss2, Mtres1, Atg5, Man1a, Gm16998, Serinc1, Gcc2, Septin10, Sowahc, Eif4ebp2, Sar1a, ENSMUSG00000112581, Ddx21, Gm47257, Ddx50, Ctnna3, Ado,
Cdk1, Tfam, Ipmk, Snrpd3, Gucd1, Mcm3ap, Ybey, Pofut2, Gm10941, Slx9, Sumo3, Gm49325, Ube2g2, Cfap410, Pwp2, Trappc10, Agpat3, Gm47992, Rrp1, Tpgs1, Cdc34, Ptbp1, E130317F20Rik, Sbno2, Atp5f1d,
Fam174c, Rps15, 2310011J03Rik, Uqcr11, Rexo1, Abhd17a, Gm29093, Adat3, Scamp4, Sf3a2, Plekhj1, Timm13, Lmnb2, Sgta, Zbtb7a, Eef2, Dapk3, ENSMUSG00000053603, Cactin, Dohh, S1pr4, BC025920, Sirt6, Gm10778, AU041133,
ENSMUSG00000112110, Zfp938, Gm4924, Txnrd1, Gm38560, Nopchap1, Washc4, Appl2, Polr3b, ENSMUSG00000097309, Prdm4, 1810014B01Rik, Nup37, Parpbp, Utp20, Scyl2, 1500026H17Rik, Actr6, Nedd1, Elk3, Metap2, Cep83, Cep83os, Cradd, Ube2n,
Btg1, Dusp6, ENSMUSG00000112544, Cep290, Tmtc3, Ccdc59, Mettl25, Zdhhc17, Bbs10, Krr1, Atxn7l3b, ENSMUSG00000097185, Tbc1d15, Rab21, ENSMUSG00000112301, Tmem19, Thap2, Zfc3h1, Cct2, Frs2, Cpsf6, Nup107, Llph, Lemd3, B4galnt1,
Ddit3, ENSMUSG00000092384, LOC139637967, Mars1, ENSMUSG00000040195, ENSMUSG00000087163, Naca, Timeless, Nabp2, Rnf41, Myl6, Myl6b, Zc3h10, Rpl41, Rps26, Cdk2, Pym1, Dnajc14, Rnf185, 8430429K09Rik, Sf3a1, Ccdc157, Ascc2, Thoc5, Ap1b1,
Urgcp, Ube2d-ps, Dbnl, Polm, Ykt6, Nudcd3, A730071L15Rik, Ddx56, ENSMUSG00000086839, Purb, Ccm2, Gm24000, Tbrg4, Zpbp, Sec61g, Etaa1, ENSMUSG00000086468, Spred2, Actr2, Aftph, Wdpcp, Mdh1, Commd1, Commd1b, Cct4,
Usp34, Pus10, Pex13, Fancl, Ppp4r3b, ENSMUSG00000086725, Mtif2, Sptbn1, Psme4, Asb3, Erlec1, Fbxw11, Dock2, Rars1, Mat2b, Slu7, Ttc1, Ublcp1, Clint1, Thg1l, Med7, Rack1, Gm25296, Trim41, Gm16170,
Zfp62, Mgat1, Mapk9, Mrnip, Nhp2, Rmnd5b, Sec24a, Sar1b, Cdkl3, Hspa4, Uqcrq, Rad50, Rapgef6, Lyrm7, Tnip1, Atox1, G3bp1, Mfap3, Fam114a2, Sap30l, 2010001A14Rik, Cnot8, Mrpl22, Sh3bp5l, Zfp672,
Gm12258, 2810021J22Rik, Trim11, 2310058D17Rik, Iba57, Arf1, Zkscan17, 4933439C10Rik, Cops3, Nt5m, Pemt, Srebf1, Drg2, Top3a, Smcr8, Dhrs7b, Tmem11, Aldh3a2, Grap, Pigl, Tvp23b, Cox10, ENSMUSG00000087497, Elac2, Zkscan6,
Adprm, Sco1, Rpl26, Borcs6, ENSMUSG00000072809, Cntrob, Trappc1, Cyb5d1, Naa38, Wrap53, Mpdu1, Mir1934, Polr2a, Gps2, Ctdnep1, Elp5, ENSMUSG00000105100, Phf23, Bacc1, Med11, Slc25a11, Rnf167, Pfn1, Zfp3, C1qbp,
Derl2, Mis12, Med31, 4930563E22Rik, Ube2g1, Haspin, Tsr1, Hic1, Ovca2, Prpf8, Inpp5k, Crk, Vps53, Nsrp1, Mir423, Rpl23a, ENSMUSG00000065676, Supt6, Sdf2, Poldip2, Vma12, Ift20, Tnfaip1, Nlk, ENSMUSG00000085941,
Wsb1, Utp6, Tefm, 5730455P16Rik, Psmd11, Cct6b, Zfp830, Rad51d, Slfn3, Pex12, Ap2b1, Heatr6, Ddx52, Synrg, Mrm1, Dhrs11, 4930502E09Rik, Myo19, Pigw, Usp32, Appbp2, Appbp2os, Rnft1, Tubd1, Rps6kb1,
Vmp1, Ptrh2, Cltc, Smg8, ENSMUSG00000095969, Mtmr4, Supt4a, Mks1, Mrps23, Mmd, Utp18, Mbtd1, Nme2, Nme1, Nme1-nme2, Spag9, Lrrc59, Mrpl27, Eme1, Ppp1r9b, Dlx4, Kat7, Gm11520, ENSMUSG00000085578, 4833417C18Rik,
Gm11534, Snf8, Nfe2l1, Cdk5rap3, D030028A08Rik, Sp2, Mrpl10, Lrrc46, Cwc25, Snora21, Rpl23, Fbxo47, Gm11630, Med1, Cdk12, Stard3, 1700003D09Rik, Pgap3, Rara, Ccr7, Smarce1, Krt10, Dnajc7, Nkiras2, Rab5c,
Coasy, Mlx, Psmc3ip, Retreg3, Tubg1, Vps25, Becn1, Psme3, Rundc1, Gm27029, Ptges3l, Rpl27, Nbr1, Brca1, Rdm1, ENSMUSG00000065767, Dhx8, Tmem101, Lsm12, Tmub2, Slc25a39, Gpatch8, Dcakd, Hexim1, Arhgap27,
Arhgap27os3, Gosr2, C130046K22Rik, Nsf, Cdc27, Myl4, Mettl2, Dcaf7, Taco1, ENSMUSG00000085255, Strada, Ddx42, Ccdc47, Ftsj3, Psmc5, Smarcd2, Snord104, Gm22711, ENSMUSG00000105884, Polg2, 1810010H24Rik, Psmd12, Gna13, Gm11696, Amz2,
Arsg, Slc16a6, Gm11674, Cog1, Mtnap1, Vcf1, Rpl38, Fdxr, Mrpl58, Kctd2, Atp5pd, Armc7, Nt5c, Grb2, Recql5, Sap30bp, Exoc7, Jmjd6, Mettl23, Mfsd11, Srsf2, Snhg20, ENSMUSG00000088529, Mir6516, Tnrc6c,
Tmc6, Birc5, Pgs1, Usp36, Cant1, Cbx4, Eif4a3, Endov, A930037H05Rik, Tepsin, Ndufaf8, Slc38a10, ENSMUSG00000085636, Actg1, Mir6935, 0610009L18Rik, Nploc4, Oxld1, Ccdc137, Hgs, Arl16, Mrpl12, Mcrip1, P4hb, Arhgdia,
ENSMUSG00000102881, Alyref, Anapc11, Sirt7, Mir6936, Gps1, Rfng, Dus1l, Fasn, Cybc1, Wdr45b, Tbcd, Rab10os, Asxl2, 1110002L01Rik, Cenpo, Ptrhd1, Sf3b6, Ldah, Wdr35, Smc6, Gen1, Ddx1, Pdia6, Nol10,
ENSMUSG00000114024, Odc1, Cpsf3, ENSMUSG00000062352, Gm25821, Adam17, Gm49586, Taf1b, Rrm2, Rps7, Rnaseh1, Trappc12, Cbll1, Bcap29, Ifrd1, Gm7008, Mir1938, Dnajb9, Mir5627, Pnpla8, Gm47096, G2e3, Scfd1, Strn3, Eapp,
ENSMUSG00000096349, ENSMUSG00000095590, Mettl28, Srp54a, Psma6, Sec23a, Trappc6b, Pnn, Klhl28, Togaram1, Fancm, Gm47870, Mis18bp1, Mgat2, Rpl36al, 9330151L19Rik, Gm49383, Klhdc2, Nemf, Arf6, ENSMUSG00000052673, 5830428M24Rik, Tmx1, Ppp2r5e, Wdr89,
Atp6v1d, Eif2s1, ENSMUSG00000112545, Exd2, Erh, Slc39a9, Srsf5, ENSMUSG00000112880, Cox16, S2bpcox16, Synj2bp, Gm17191, ENSMUSG00000091947, Med6, Psen1, Ptgr2, Zfp410, Gm47484, Fam161b, Coq6, Rnf113a2, Fcf1, Arel1, Ylpm1, Dlst,
Eif2b2, Nek9, Tmed10, Gm47819, Batf, Gpatch2l, Ahsa1, Vipas39, ENSMUSG00000106561, Sptlc2, Slirp, ENSMUSG00000079036, Snw1, Adck1, Gm5655, Gtf2a1, Ptpn21, Efcab11, Tdp1, Psmc1, Nrde2, Gm10433, Gm48296, Rin3, Golga5,
Lyset, Moap1, Ubr7, Gm20604, Gon7, Gm28051, Ddx24, Glrx5, ENSMUSG00000088789, ENSMUSG00000113722, Atg2b, Gskip, Papola, Yy1, Gm34220, Wars1, Wdr25, Begain, Tecpr2, Cinp, Gm48405, Mark3, 2810029C07Rik, Coa8, Bag5,
Klc1, Cdca4, Tex22, Gdi2, Tasor2, Wdr37, Gm48374, Gtpbp4, Larp4b, Heatr1, Tbce, Sugct, Mplkip, Cdk13, Rala, ENSMUSG00000113528, Yae1d1, Gm48778, Trim27, Zscan12, Zkscan3, Pgbd1, ENSMUSG00000085788, Zscan26, Zkscan8,
Zfp322a, ENSMUSG00000113440, ENSMUSG00000104750, H2bc8, H2ac8, ENSMUSG00000104771, H1f4, Acot13, Tdp2, Mrs2, Uqcrfs1, Exoc2, ENSMUSG00000056257, Nqo2, Ripk1, Serpinb6a, Prpf4b, ENSMUSG00000113170, Riok1, Cage1, Slc35b3, ENSMUSG00000096932, Gm47061, Pak1ip1, A730081D07Rik,
Tmem14c, Nedd9, ENSMUSG00000114585, Tbc1d7, Nol7, Fam8a1, Zfp169, ENSMUSG00000053181, ENSMUSG00000097375, Gm37238, Fam120a, Ippk, Cenpp, Nol8, Fbxw17, Secisbp2, Sptlc1, Higd2a, Nop16, Faf2, Rab24, Lman2, Grk6, Tmed9, Hnrnpa0,
Qng1, Naa35, Isca1, ENSMUSG00000089875, Tut7, ENSMUSG00000114354, ENSMUSG00000076246, Zfp935, Fancc, Ercc6l2, Ptdss1, Mterf3, Zfp708, Zfp759, Zfp457, Zfp429, Zfp58, Zfp87, Gm26965, Tent4a, Srd5a1, Nsun2, Med10, Mrpl36, Clptm1l,
Tert, Trip13, Brd9, Exoc3, Pdcd6, ENSMUSG00000112964, Zfp825, Gm49763, Gm47469, Gm46430, Rfesd, Slf1, 2210408I21Rik, Arb2a, Cetn3, ENSMUSG00000097793, Tmem161b, A230107N01Rik, Tmem167, Xrcc4, Zcchc9, Fam151b, Serinc5, Mtx3, Tent2,
Ap3b1, Gm9776, Wdr41, Aggf1, Gfm2, Nsa2, Ankra2, Utp15, Btf3, Gm9828, Ptcd2, Mrps27, Bdp1, Smn1, Gtf2h2, Rad17, ENSMUSG00000052293, ENSMUSG00000078941, Cdk7, Cenph, Erbin, Ppwd1, Cenpk, Cwc27, Srek1ip1,
Zswim6, Smim15, Gpbp1, Gm15326, Arl15, Ndufs4, Mrps30, ENSMUSG00000097411, 4833420G17Rik, Zbtb35, Atxn7, Psmd6, Il3ra, Oxsm, Gm47794, Top2b, Gm48163, Rpl15, Nkiras1, Saysd1, Ecd, Fam149b, Mrps16, Anxa7, Sec24c,
Zswim8, Samd8, Polr3a, Ppif, Pde12, ENSMUSG00000096052, Mir7672, Selenok, Actr8, Dcp1a, Nek4, Glt8d1, Spcs1, Capn7, Eaf1, Mettl6, Ankrd28, Dph3, Oxnad1, Timm23, Parg, Ercc6, Ghitm, Ptger2, Gm49364,
Gm17173, Gnpnat1, Gmfb, Wdhd1, Socs4, Gm49150, Mapk1ip1l, ENSMUSG00000114977, Dlgap5, Tmem260, Ap5m1, Exoc5, Tep1, Gm26782, Mettl17, Gm49256, Supt16, ENSMUSG00000097533, Chd8, Mettl3, Traj7, Dad1, Abhd4, Mrpl52, Lrp10,
ENSMUSG00000115767, Prmt5, Acin1, 1700123O20Rik, Rnf31, Psme2, Ipo4, Tm9sf1, Gm49747, Gmpr2, Nedd8, Tinf2, Gm49067, Rabggta, Cbln3, Khnyn, Mphosph8, Btf3-ps18, Ift88, Ska3, Mrpl57, Micu2, ENSMUSG00000097303, Cab39l, Setdb2,
Cdadc1, Nup58, Dleu2, ENSMUSG00000097997, ENSMUSG00000098626, Rnaseh2b, Ctsb, Mtmr9, Hmbox1, Ints9, Ccdc25, Chmp7, Bin3, Ccar2, Polr3d, Mir320, Fhip2b, Rcbtb2, Rb1, Med4, Zc3h13, Cog3, Tpt1, Gm4285, Gpalpp1,
Nufip1, Vwa8, Mtrf1, Kbtbd6, Sugt1, Tdrd3, Bora, Mzt1, Pibf1, Dis3, Commd6, Slain1, ENSMUSG00000093192, Obi1, Ndfip2, Tgds, Stk24, Ubac2, ENSMUSG00000102112, Tm9sf2, ENSMUSG00000085615, Ggact, 4930594M22Rik, Rpl37, Ttc33,
ENSMUSG00000087532, Wdr70, Nup155, Nipbl, Brix1, Rad1, Sub1, Mtmr12, Golph3, 1810049J17Rik, Drosha, 6030458C11Rik, Zfp622, Otulin, Marchf6, Cct5, Atpsckmt, Rpl30, ENSMUSG00000115685, Vps13b, Polr2k, Ywhaz, Zfp706, Gm26766, Azin1,
Gm49077, Slc25a32, Dcaf13, Eny2, Nudcd1, Ebag9, Eif3h, Utp23, Rad21, Med30, Ext1, Taf2, Dscc1, Derl1, 9130401M01Rik, Zhx1, Gm29394, Atad2, Fam91a1, Tyw2, Ndufb9, Tatdn1, Phf20l1, Sla, Zfat,
Trappc9, Ptk2, Gm49066, 4933427E11Rik, Jrk, Ly6e, Zc3h3, Gfus, Zfp623, Zfp707, ENSMUSG00000116120, Sack1h, Iqank1, Puf60, Exosc4, Sharpin, Maf1, Hgh1, Fbxl6, Slc52a2, Cpsf1, Ppp1r16a, Lrrc24, C030006K11Rik, Zfp7,
Gm49527, Commd5, Rpl8, 1110038F14Rik, Txn2, Il2rb, Rac2, Gm36738, Cyth4, Gga1, Nol12, Eif3l, Pick1, Gm49486, Tomm22, Gm16575, Dnal4, Tab1, Mief1, Rps19bp1, Adsl, Slc25a17, Xpnpep3, St13, Rbx1,
Tob2, Gm49476, Aco2, Phf5a, Snu13, Ccdc134, Gm20324, Serhl, Mcat, Samm50, Atxn10, Cdpf1, Gtse1, Trmu, Gm49548, Tbc1d22a, Zbed4, Creld2, Alg12, Selenoo, Sbf1, Ncaph2, Lmf2, Sco2, Chkb,
ENSMUSG00000079242, Gm44502, Alg10, Mir7648, Gxylt1, Zcrb1, Pphln1, Arid2, Pced1b, Tmem106c, Pfkm, Senp1, ENSMUSG00000097150, Asb8, Ccnt1, ENSMUSG00000091050, Arf3, Prkag1, Mcrs1, 1700120C14Rik, Tmbim6, Bcdin3d, Smarcd1, Cox14, Larp4,
ENSMUSG00000100084, Letmd1, ENSMUSG00000097827, Tfcp2, Dazap2, ENSMUSG00000097093, Bin2, Atg101, Spryd3, Zfp740, Slc61a1, Espl1, Gm49479, Myg1, Aaas, Gm36246, Pcbp2, Nckap1l, Zfp263, Zfp597, Naa60, Gm20695, ENSMUSG00000005983, Ift38, ENSMUSG00000103481,
Ubald1, Anks3, Dnaaf8, Alg1, Eef2kmt, Pmm2, Tmem186, Nubp1, Txndc11, ENSMUSG00000076258, Zc3h7a, Rsl1d1, 2610020C07Rik, Gspt1, Mir1945, Snx29, Cpped1, Rrn3, Ntan1, ENSMUSG00000099314, Marf1, Mir484, Ube2v2, Dnm1l, Top3b,
Ppil2, Ube2l3, Snap29, Pi4ka, Lztr1, Thap7, Gm49785, Med15, Slc25a1, Cdc45, Ufd1, Hira, Mrpl40, Klhl6, Parl, Eif2b5, Dvl3, Gm16618, Alg3, Eef1akmt4, Eef1ece2, Psmd2, Eif4g1, Polr2h, Magef1,
Map3k13, 1300002E11Rik, Senp2, Tra2b, Eif4a2, Rfc4, ENSMUSG00000116733, Lpp, Opa1, Lsg1, Acap2, Ncbp2, Ncbp2as2, Wdr53, Fbxo45, Rnf168, Pcyt1a, Osbpl11, Snx4, Zfp148, 1700007L15Rik, Umps, Gm15829, Ccdc14, Hacd2,
ENSMUSG00000116840, Wdr5b, Eaf2, Golgb1, Gm49599, Hcls1, Polq, Rabl3, Gtf2e1, Lrrc58, Cox17, ENSMUSG00000095464, Adprh, ENSMUSG00000097576, Timmdc1, Poglut1, Tmem39a, Naa50, Atp6v1a, Spice1, Gtpbp8, Atg3, Slc35a5, Cip2a, Dzip3,
ENSMUSG00000087066, Rpl24, Gm28037, Zbtb11, ENSMUSG00000102101, Pcnp, Trmt10c, Senp7, Tfg, Tomm70a, Nsun3, Arl13b, 4930453N24Rik, Zfp654, Cggbp1, Gbe1, Samsn1, 4930478L05Rik, Mir155hg, Mrpl39, Gabpa, Atp5pf, Hemk2, Ltn1, Rwdd2b,
Usp16, Cct8, B130034C11Rik, Urb1, Cfap298, ENSMUSG00000116607, Synj1, A930006K02Rik, Gm49626, Gm49625, Ifnar1, Mrps6, Slc5a3, Gm49711, Runx1, Morc3, ENSMUSG00000116927, Hlcs, Vps26c, Psmg1, Prdm15, ENSMUSG00000023795, Scaf8, Gm21926, Tfb1m,
1700102H20Rik, Arid1b, Tmem242, Rsph3b, Gm49719, Rsph3a, Gm1604a, Mpc1, Sft2d1, 4930506C21Rik, Gm49987, 1700010I14Rik, Wtap, ENSMUSG00000085705, Wdr27, 1600012H06Rik, Fam120b, Psmb1, Tbp, Pdcd2, BC002059, Gm5165, Gm6712, Lnpep, Zfp160,
Zfp54, Zfp51, Gm49691, Zfp53, Gm50433, Zfp995, Zfp943, Zfp942, Zfp994, Gm7072, Elob, Kctd5, Pdpk1, Tedc2, Tsc2, Nthl1, Zfp598, Spsb3, Nubp2, Mrps34, Eme2, Mapk8ip3, Ift140, Cramp1, Uqcc4,
Tsr3, Gnptg, Antkmt, Wdr24, Stub1, Rhot2, Wdr90, Pigq, Mrpl28, Fam234a, Atp6v0e, Kifc5b, Zbtb9, Gm50253, Lemd2, Smim29, ENSMUSG00000116884, Rps10, ENSMUSG00000087387, Gm49804, Snrpc, Rpl10a, Gm49889, Mapk14, Ppil1,
Gm50068, BC004004, Mtch1, Wdr4, Gm50103, Rasal3, Cyp4f13, Zfp563, Hnrnpm, Ndufa7, Rps28, Kifc1, Daxx, BC051226, Rgl2, Pfdn6, Wdr46, B3galt4, Rps18, Vps52, Ring1, Mir219a-1, Gm26940, Mir219c, Brd2,
H2-DMa, Gpsm3, Agpat1, Dxo, Whr1, Nelfe, Skic2, Lsm2, ENSMUSG00000073415, Csnk2b, Gpank1, Bag6, Atp6v1g2, Nfkbil1, Ddx39b, Gm22589, Ier3, Flot1, Mdc1, Dhx16, Abcf1, Gnl1, Prr3, ENSMUSG00000092368, H2-T24,
Rpp21, Trim39, Ppp1r11, Enpp4, Supt3, Cdc5l, B230354K17Rik, Slc35b2, Mrps18a, Mad2l1bp, Polh, Xpo5, Polr1c, Yipf3, Abcc10, Rrp36, Pex6, Cnpy3, Pex39, Rpl7l1, Mrps10, Gm20517, Bysl, Med20, Tomm6,
Tomm6os, Nfya, Oard1, Tbc1d5, Satb1, ENSMUSG00000103753, Rab5a, Sgo1, Zfp119a, Zfp119b, Yju2, Gm16712, Sh3gl1, Ubxn6, Dpp9, Fem1a, Ticam1, Micos13, Rpl36, Dus3l, Mllt1, Clpp, Gtf2f1, ENSMUSG00000109739, Khsrp,
Gpr108, Nudt12, Fbxl17, Washc1, Rab12, ENSMUSG00000073374, Tgif1, Myl12b, Myl12a, Gm49909, Smchd1, Ndc80, Mettl4-ps1, Wdr43, ENSMUSG00000117637, Dpy30, Slc30a6, Yipf4, Birc6, Strn, Cebpz, Ndufaf7, Rmdn2, Hnrnpll, Srsf7,
Ttc39d, Dhx57, Morn2, Sos1, Ppm1b, 1110020A21Rik, Srbd1, Prkce, Pigf, Cript, Ttc7, 4833418N02Rik, Msh6, Ppp1r21, Mettl4, 2700099C18Rik, Gm1976, Crem, Mtpap, Zfp438, Wac, ENSMUSG00000117505, Ccny, Esco1, Snrpd1,
Riok3, Impact, Taf4b, Trappc8, Rnf138, Zfp397, Zfp35, Zfp24, Ino80c, Galnt1, Rmp24, Slc39a6, Elp2, Tpgs2, AW554918, Pik3c3, Slc25a46, ENSMUSG00000092124, Polr2d, Gm26533, Sft2d3, Ercc3, Wdr36, Epb41l4aos, Gm23639,
Srp19, Fam13b, Egr1, Etf1, Paip2, Gm50163, Sting1, Ankhd1, Sra1, Slc35a4, Apbb3, Ndufa2, Ik, Wdr55, Hars1, Hars2, Taf7, Dele1, 1700086O06Rik, Rnf14, Yipf5, Lars1, Rbm27, Gm4013, Pggt1b,
Tmed7, Eif1a, Ap3s1, Atg12, Commd10, ENSMUSG00000117588, Dtwd2, Gm16283, Srfbp1, Cep120, Csnk1g3, Phax, Aldh7a1, Lmnb1, C330018D20Rik, Rbm22, Rps14, Tcof1, Hmgxb3, Csnk1a1, Grpel2, 1500015A07Rik, Fbxo38, Spink10, Napg,
Txnl1, Fech, Gm50228, Chmp1b, Gm50169, Mppe1, Ptpn2, Rnmt, Mims1, Elac1, Me2, Mbd1, BC031181, Gm50313, Hdhd2, Pias2, Ark2n, ENSMUSG00000056682, Haus1, Atp5f1a, Zfp236, Gm10524, 4930445N18Rik, Ptgr3, Zfp407,
Rttn, Mir6359, Gm45871, Mrpl21, Ighmbp2, Ppp6r3, 1810055G02Rik, Gm36608, Ndufs8, Ndufv1, Gstp3, Ptprcap, Tbc1d10c, Gm50230, Ppp1ca, Gm50251, Bbs1, Dpp3, Slc29a2, Rab1b, Sf3b2, Gm50203, Eif1ad, Banf1, Sart1,
ENSMUSG00000117959, Fibp, Mus81, ENSMUSG00000117966, Cfl1, Kat5, Sipa1, Map3k11, Pcnx3, Gm50315, Znrd2, Gm50387, Slc25a45, Pola2, Syvn1, Znhit2, Vps51, Cdca5, Zfpl1, Sac3d1, Ehd1, Gm14963, Ccdc88b, Prdx5, Trmt112,
Fkbp2, Otub1, Cox8a, Mark2, Wdr74, Tmem223, Tmem179b, Polr2g, Zbtb3, Hnrnpul2, Ttc9c, Ubxn1, Ganab, B3gat3, Eml3, Rom1, Mta2, Tut1, Incenp, ENSMUSG00000118100, Gm50324, Fen1, Tmem258, Sdhaf2, Cpsf7,
Tmem216, Tmem138, Cyb561a3, A430093F15Rik, Prpf19, Ccdc86, Mrpl16, Lpxn, D030056L22Rik, Zfand5, 1110059E24Rik, Abhd17b, Ptar1, Zng1, Pum3, Plpp6, Spata6l, Cdc37l1, Cd274, Cstf2t, Minpp1, Gm54639, Atad1, Rnls, Kif20b,
Btaf1, Cep55, ENSMUSG00000069554, Fra10ac1, Noc3l, Hells, Zfp518a, Mir8092, Tm9sf3, Rrp12, R3hcc1l, Got1, Cutc, Cox15, Chuk, Bloc1s2, Hif1an, Mrpl43, Twnk, ENSMUSG00000117848, Poll, Dpcd, Fbxw4, Npm3, Gm15491,
Oga, Ldb1, Wbp1l, Taf5, Pdcd11, Atp5mk, Calhm2, Stn1, Sfr1, Gsto2, ENSMUSG00000092966, Itprip, Smndc1, ENSMUSG00000117768, Shoc2, Bbip1, Gpam, ENSMUSG00000118099, Acsl5, Zdhhc6, Vti1a, Casp7, Dclre1a, Nhlrc2, Rab11fip2,
ENSMUSG00000091378, Csf2ra, Cdnf, Msantd7, Hspa14, Prpf18, Mcm10, Nudt5, Cdc123, Taf3, ENSMUSG00000103570, Atp5f1c, Kin, Rbm17, Ankrd16, Fbh1, Mindy3, Trdmt1, Dnajc1, Pdss1, ENSMUSG00000069136, Acbd5, Yme1l1, Mastl, Spopl,
Psd4, Tor4a, Nelfb, Tubb4b, Ndor1, Tmem203, Paxx, Traf2, Bmyc, Ubac1, Dnlz, ENSMUSG00000086779, Snapc4, Gm13563, Pmpca, Entr1, Agpat2, Surf6, Surf2, Surf1, Surf4, Stkld1, Gm25541, Gm13421, Gtf3c5,
Ddx31, Gtf3c4, Ttf1, Setx, Coq4, Trub2, Urm1, Gle1, Dync2i2, Pkn3, Zer1, Tbc1d13, Spout1, Kyat1, Lrrc8a, ENSMUSG00000100747, Nup188, Dolk, Crat, Ptpa, Tor1b, Tor1a, Gpr107, D330023K18Rik, Fubp3,
Nup214, Golga2, Swi5, Ciz1, Bbln, Dpm2, Cdk9, Mir2861, Mir3960, Lrsam1, Rpl12, Zbtb34, Zbtb43, Mapkap1, Rabepk, Fbxw2, Cntrl, Zbtb6, Rabgap1, Zbtb26, Psmb7, Arpc5l, Golga1, Rbm43, Stam2,
Arl6ip6, Prpf40a, Nr4a2, Gpd2, ENSMUSG00000054181, Tank, Psmd14, Dhrs9, Ppig, Phospho2, Cfap210, Ssb, Mettl5, ENSMUSG00000085735, Ubr3, Gorasp2, Gm26558, Dcaf17, Mettl8, Hat1, Sp3, Scrn3, Cirsr, Gpr155, ENSMUSG00000087176,
Wipf1, Atf2, Mtx2, Hnrnpa3, Gm24574, Ift70b, Ift70a1, Rbm45, Cwc22, Dnajc10, Nup35, Zc3h15, Itgav, Med19, Tmx2, Gm28635, Timm10, Ssrp1, P2rx3, Kbtbd4, Ndufs3, Celf1, Psmc3, Gm13778, Slc39a13,
Madd, Acp2, ENSMUSG00000086206, Ddb2, Arhgap1, Zfp408, Pex16, Slc35c1, Alkbh3, Hsd17b12, Ttc17, 2810002D19Rik, Traf6, Trim44, Nat10, Caprin1, Cstf3, Eif3m, Dnajc24, ENSMUSG00000074981, Arl14ep, Mettl15, Lin7c, Nop10, Emc4,
Emc7, Aqr, Dph6, Gm13972, Cdin1, Gm13977, Fam98b, Srp14, Knstrn, Rad51, Vps18, Ndufaf1, Rtf1, Rpap1, Mga, Gm28042, ENSMUSG00000087458, Jmjd7, Vps39, Tmem87a, Ganc, Ubr1, Tmem62, ENSMUSG00000105465, Ccndbp1,
Tubgcp4, Zscan29, Hypk, Serinc4, Mfap1b, Wdr76, Mfap1a, Eif3j1, ENSMUSG00000104603, Spg11, Bloc1s6, Bloc1s6os, Dut, Cops2, Galk2, Dtwd1, Fam227b, Gabpb1, ENSMUSG00000098024, Usp8, Sppl2a, Ap4e1, Ncaph, Snrnp200, 1810024B03Rik
